Transcobalamin deficiency ORPHA:859
Homo sapiens, Enrichr library Orphanet Augmented 2021

Set type: genes associated with a disease
Resource: http://www.orphadata.org/

Genes (101):
NUCB1, CD63, C1QTNF5, ARHGEF40, TMEM176A, VWF, GPX3, CAVIN3, EVC2, RGL1, TMEM176B, VWA5A, ABCA1, BATF2, NDN, CYYR1, SPP1, EDNRB, GSTP1, GRN, MMP19, TMEM51, C1QC, SLC15A3, TAGLN,
VCAN, HNMT, LRP1, FTL, OLFML3, RIN2, ALDH1A1, MYL9, TNS3, TGFBI, TLR4, ALDH2, TEK, FOLR2, DPYSL3, IFITM3, OLFML2B, IGFBP7, MMP2, ALPL, ACOX2, EFEMP2, ANG, SPARC, ZDHHC1,
KDR, SERPING1, PEPD, ARMCX1, NPC2, TNFSF12, PLXNB2, LPAR1, TPPP3, TCN2, TMEM37, IL13RA1, CYP27A1, NRP2, PID1, FCGRT, TRPV4, GSN, SIGLEC1, MARCKS, MAP1LC3A, GASK1B, CST3, CMKLR1, C1QA,
FAM20C, C1QB, RNASE1, NID1, COL8A2, STAB1, CTSD, PLTP, ACVRL1, HEPH, PLD3, CTSB, GPR162, RASSF4, ARHGEF10L, DAPK1, MMP14, SEC16B, FXYD6, PSAP, CCL2, SIRPA, SMPDL3A, ANPEP, MS4A4A,
WLS
